Histiocytoma, Benign Fibrous
Homo sapiens, DisGeNET, all sources

UMLS: C0206644
Class: Neoplastic Process

Score 0.3 or more (2):
AKT1, MMP21

Score below 0.1, mostly text-mined (21):
ALK, PRKCD, ACVRL1, CD34, CREB1, EWSR1, FGFR2, MCM2, MKI67, NUMA1, PRKCA, PRKCB, SLPI, TP53, SMUG1, SFMBT1, MOV10L1, LAMTOR1, KIRREL1, MIB1, CHAMP1
